GO term: positive regulation of DNA binding
Species: Mus musculus
Database: Gene Ontology annotations
Description: Any process that increases the frequency, rate or extent of DNA binding. DNA binding is any process in which a gene product interacts selectively with DNA (deoxyribonucleic acid).
Identifier: GO:0043388
Synonyms: up regulation of DNA binding; up-regulation of DNA binding; upregulation of DNA binding
Parent terms: is a positive regulation of binding; is a regulation of DNA binding
Child terms with annotated genes: positive regulation of transcription regulatory region DNA binding (4)
Aspect: biological process
Evidence codes: IDA direct assay; ISS sequence or structural similarity

Genes annotated directly (8):
- Egf (epidermal growth factor): involved in, IDA PMID:15156153
- Foxc1 (forkhead box C1): involved in, ISS
- Hes1 (hes family bHLH transcription factor 1): involved in, IDA PMID:15156153
- Hipk1 (homeodomain interacting protein kinase 1): involved in, ISS PMID:9748262
- Hipk2 (homeodomain interacting protein kinase 2): involved in, IDA PMID:9748262
- Hipk3 (homeodomain interacting protein kinase 3): involved in, ISS PMID:9748262
- Sirt2 (sirtuin 2): involved in, IDA PMID:17521387
- Txn1 (thioredoxin 1): involved in, ISS

Further genes annotated to more specific terms (3):
- Gata3 (GATA binding protein 3)
- Pou4f1 (POU domain, class 4, transcription factor 1)
- Pou4f2 (POU domain, class 4, transcription factor 2)
